actin filament bundle assembly
Sus scrofa, Gene Ontology annotations

The assembly of actin filament bundles; actin filaments are on the same axis but may be oriented with the same or opposite polarities and may be packed with different levels of tightness.

Identifier: GO:0051017
Parent terms: is a cellular component assembly; is a actin filament bundle organization
Child terms with annotated genes: contractile actin filament bundle assembly (12); parallel actin filament bundle assembly (5)
Aspect: biological process
Evidence codes: IBA biological aspect of ancestor; IEA electronic annotation; ISS sequence or structural similarity

Genes annotated directly (6):
- AIF1 (allograft inflammatory factor 1): involved in, IBA; ISS
- LCP1 (lymphocyte cytosolic protein 1): involved in, IEA; IBA
- LIMA1 (LIM domain and actin binding 1): involved in, IBA; IEA; ISS
- PLS1 (plastin 1): involved in, IEA; IBA
- PLS3 (plastin 3): involved in, IEA; IBA
- SHROOM1 (shroom family member 1): involved in, IBA; IEA

Genes annotated directly: involved in, IEA (6):
- FSCN1 (fascin actin-bundling protein 1)
- EPS8 (EGFR pathway substrate 8, signaling adaptor)
- MARCKS (myristoylated alanine rich protein kinase C substrate)
- ADD2 (adducin 2)
- RHOD (ras homolog family member D)
- EZR (ezrin)

Genes annotated directly: involved in, IBA (6):
MICAL1, FSCN2, ESPNL, BAIAP2L1, BAIAP2L2, FAM3D

Further genes annotated to more specific terms (17):
ARRB1 CUL3 FAM171A1 FHDC1 FMN1 FMN2 ITGB5 KCTD13 LUZP1 PHACTR1 RHOA SPIRE1 SPIRE2 SRC TNFAIP1 WASL ZYX
